Disease: pituitary gland disease
Species: Saccharomyces cerevisiae S288C
Database: Alliance of Genome Resources disease annotations
Description: An endocrine system disease that is located in the pituitary gland.
Identifier: DOID:53
Synonyms: Adenohypophyseal Disease; adenohypophyseal diseases; Anterior Pituitary Disease; anterior pituitary diseases; Hypophyseal Disorder; hypophyseal disorders
Parent terms: is a hypothalamic disease; is a endocrine system disease
Child terms with annotated genes: hyperpituitarism (2); Pituitary Neoplasms (2); hypopituitarism (7); diabetes insipidus (9)
Evidence codes: IEA electronic annotation

Associated genes (3):
- NPL3 (mRNA-binding protein NPL3): marker via orthology, IEA based on SRSF1 (Hsa)
- HEK2 (Hek2p): marker via orthology, IEA based on Hnrnpk (Rno)
- PKC1 (protein kinase C): implicated via orthology, IEA based on PRKCA (Hsa)

Further genes annotated to more specific terms (20):
AQY1 AQY3 BOR1 BPT1 BRE1 DNA2 ECM30 FPS1 GCD11 HST1 MET12 MET13 PRS4 PXL1 SDH1 SIR2 UBP5 YCF1 YHP1 YLL053C
